# phosphodiesterases

Organism: Homo sapiens
Source: Harmonizome dataset GeneRIF Biological Term Annotations
Set type: biological term
Association: gene-biological term associations from literature-supported statements describing functions of genes
Measurement: association by literature curation

Genes (8):
NDEL1, PDE2A, PDE4D, PDE5A, PDE6A, PDE6B, PDE6C, PDE8A
